KISS1 Production Impairment in Hypogonadotropic hypogonadism
Homo sapiens, Enrichr library Elsevier Pathway Collection

Set type: genes taking part in a curated pathway
Resource: http://www.transgene.ru/disease-pathways/

Genes (15):
- KISS1 (KiSS-1 metastasis suppressor)
- GNA11 (G protein subunit alpha 11)
- STAT3 (signal transducer and activator of transcription 3)
- FOS (Fos proto-oncogene, AP-1 transcription factor subunit)
- ITPR1 (inositol 1,4,5-trisphosphate receptor type 1)
- TAC3 (tachykinin precursor 3)
- ESR1 (estrogen receptor 1)
- TACR3 (tachykinin receptor 3)
- OPRK1 (opioid receptor kappa 1)
- LEP (leptin)
- LEPR (leptin receptor)
- JAK2 (Janus kinase 2)
- PDYN (prodynorphin)
- SRC (SRC proto-oncogene, non-receptor tyrosine kinase)
- AR (androgen receptor)
